# phosphoramidon

Organism: Homo sapiens
Source: DSigDB
Evidence: text mining of abstracts

Genes named with it (4):
- AURKB (aurora kinase B): PMID 23963369, 21813647, 20941644, 23528219, 21224067, 20088804
- EDN1 (endothelin 1): PMID 20388128, 20388128, 21174590, 21174590, 23911580, 23911580
- MMEL1 (membrane metalloendopeptidase like 1): PMID 20941644, 21224067, 20088804, 20796280, 20796280
- PPT1 (palmitoyl-protein thioesterase 1): PMID 21930135, 24436990, 23528219, 20796280, 20796280, 21219440
